microRNA set: histone modification
Species: Mus musculus
Database: miEAA, miRPathDB GO Biological process mature

microRNAs (3):
mmu-miR-2861, mmu-miR-3078-5p, mmu-miR-3086-3p
